Organism: Homo sapiens
Source: Human Phenotype Ontology gene annotations

Genes with this phenotype in their diseases (3):
- COL2A1 (collagen type II alpha 1 chain): Spondylometaphyseal dysplasia, 'corner fracture' type (ORPHA:93315, very rare)
- FN1 (fibronectin 1): Spondylometaphyseal dysplasia, 'corner fracture' type (ORPHA:93315, very rare)
- NPR2 (natriuretic peptide receptor 2): tall stature-scoliosis-macrodactyly of the great toes syndrome (OMIM:615923, 1/1)

Phenotype: Increased urinary type 1 collagen N-terminal telopeptide level
An increased concentration of type 1 collagen N-terminal telopeptide (NTx) level in the urine. Generally the test is performed over a period of time, for instance, 10 cc of morning urine can be collected following 12 hours overnight fasting or for 24 hours.
Identifier: HP:0032208
Synonyms: Increased collagen crosslinked N-telopeptide [Moles/volume] in 24 hour urine; Increased urine NTx level
Parent terms: is a Elevated urinary collagen degradation products
